# rnasel

Organism: Homo sapiens
Source: Harmonizome dataset GeneRIF Biological Term Annotations
Set type: biological term
Association: gene-biological term associations from literature-supported statements describing functions of genes
Measurement: association by literature curation

ribonuclease L (2',5'-oligoisoadenylate synthetase-dependent). This gene encodes a component of the interferon-regulated 2-5A system that functions in the antiviral and antiproliferative roles of interferons. Mutations in this gene have been associated with predisposition to prostate cancer and this gene is a candidate for the hereditary prostate cancer 1 (HPC1) allele. [provided by RefSeq, Jul 2008] (NCBI Entrez Gene Database, 6041)

Genes (16):
XPR1, STX1A, CRY1, NOD2, ELAVL1, OAS2, IL4, TP53, ARVCF, MIR146A, RNASEL, ELAC2, MSR1, ABCE1, LEPR, MIR29A
